Organism: Pseudomonas aeruginosa PAO1
Source: Gene Ontology annotations
Aspect: molecular function
Evidence codes: IEA electronic annotation

Genes annotated directly (1):
- waaP (lipopolysaccharide kinase WaaP): enables, IEA

GO term: non-membrane spanning protein tyrosine kinase activity
Catalysis of the reaction: ATP + protein L-tyrosine = ADP + protein L-tyrosine phosphate by a non-membrane spanning protein.
Identifier: GO:0004715
Parent terms: is a protein tyrosine kinase activity
